GO term: barbed-end actin filament uncapping
Species: Rattus norvegicus
Database: Gene Ontology annotations
Description: The removal of capping protein from the barbed (or plus) end of actin filaments to free the ends for addition, exchange or removal of further actin subunits.
Identifier: GO:0051638
Synonyms: barbed end actin filament uncapping; barbed end F-actin uncapping; barbed-end F-actin uncapping; plus end actin filament uncapping; plus end F-actin uncapping; plus-end actin filament uncapping
Parent terms: is a actin filament uncapping
Aspect: biological process
Evidence codes: IEA electronic annotation; ISO sequence orthology

Genes annotated directly (1):
- Carmil1 (capping protein regulator and myosin 1 linker 1): involved in, IEA; ISO
